Organism: Rattus norvegicus
Source: miRDB v6.0
Method: targets predicted by MirTarget, scored from 50 to 100; a score above 80 is most likely real

Predicted targets, score 80 to 90 (144):
Ccrl2 Sowahc Cert1 9330159F19Rikl Zcchc24 Gulp1 Fcrl2 Tank Ube2b Tns3 Pbk Lrrc32 Psip1 Dcaf7 Usp42 Srsf1 Ppp1r2 Hectd2 Cnbp Canx Nedd9 Bmal1 Hnrnpa1 Rfx7 Eif3e
Tslig2 Ptms Efs Gpalpp1 Sem1 Eif4enif1 Calu Kti12 Pcgf5 Xrcc2 Ly6g6e Wdr35 Arih1 G2e3 Cnpy4 Rpgrip1l Fscn1 Mark1 Ralgds Rcan2 Rprd1b Lrp6 Qki Insyn2a Dcaf10
Sfrp2 Eps15l1 Aak1 Cpsf6 Dcaf6 Ppp1r15b Ctsl Col11a1 Slc23a2 Cldn12 Hmgcr Srsf2 Golga2 Klhl24 Trim63 Itm2c Arid4a Srsf11 Cdh17 Cul1 Trpm7 Abcb1a Masp1 Tusc3 Fa2h
Mbnl2 Ltn1 Brd1 Hook3 Ythdf3 Selenok Tcf7l2 Gimd1 Unc79 Slc44a1 Ddx21 Cnnm4 Cacna1b Crispld1 Dclk3 Atad2 Mitf Tmem215 Med14 Lrrtm4 Erf Appbp2 Sft2d2 Olfm3 Dll4
Nfkbia Mt4 Pafah1b1 Camta1 Ncf1 Hes1 Mageb16 Cacna1c Gtf2i Nin Scx Mon2 Laptm4a Fbxo43 Lin54 Tipin Gp1ba Klhdc2 Akap12 Usp26 Crebzf Trhde Plcb4 Tmem39a Prpf38b
Ik Aff4 Mphosph10 Slc39a10 Relch Spock3 Tbl1xr1 Zbtb14 Zfp219 Sephs1 Tpm1 Wnt5a Zbtb39 Cfl2 Tgfb3 Spen C6 Eif4a2 Rhot1

Predicted targets, score 90 to 100 (110):
Shisa3, Ccnq, Spry2, F3, Olfml2b, Serinc1, Pnisr, Hmgxb4, Usp32, Bdnf, Irx3, Dnali1, Itga6, Slc18a2, Tut4, Tcf3, Syf2, Npy1r, Kif11, Nudt4, Psd2, Sox9, Arap2, Nup35, Ppp4r3b,
Kdm2b, Jag1, Dock1, Ubtf, Pias1, Klf3, Arhgef3, Gls, Fnip1, Saxo6, Tle4, Pum2, Vezf1, Tle1, Kmt2e, Ap1s3, Gdap2, Frs2, Capza2, Ripk2, Cep76, Zfp280d, Lrrc7, Zfyve16, Virma,
Rabggtb, Ppp4r2, Fancd2os, Cbx5, Usp25, Hnrnpd, Dock11, Syngr3, Irf6, Nfyb, Zfp26, Lypla1, Ebf3, Mospd2, Sgtb, Emp2, Nasp, Akap9, Plppr5, Hycc2, Dcaf1, Dll1, Dennd2b, Tob1, Brf2,
Spast, Scn7a, Mageb4, Bltp1, Rev3l, Hip1, Smarca5, Gnai1, Carmil1, Col4a1, Cilk1, Zfp518a, Casp8ap2, Plag1, Senp7, Ier5, Syvn1, Septin9, Nxt2, Cnot6l, Zmym6, Mllt10, Arid4b, Prelid3b, Rab3gap2,
Col13a1, Ccdc126, Sfpq, Dcun1d4, Mef2d, Btaf1, Tra2a, Mex3b, Chd1, Rtn1

Transcript models since retired from RefSeq, score 80 or more (3):
- NM_001106690
- NM_001107223
- NM_001134361

microRNA: rno-let-7b-3p
